CEBPD
Homo sapiens, Harmonizome dataset TRANSFAC Curated Transcription Factor Targets

CCAAT/enhancer binding protein (C/EBP), delta. The protein encoded by this intronless gene is a bZIP transcription factor which can bind as a homodimer to certain DNA regulatory regions. It can also form heterodimers with the related protein CEBP-alpha. The encoded protein is important in the regulation of genes involved in immune and inflammatory responses, and may be involved in the regulation of genes associated with activation and/or differentiation of macrophages. The cytogenetic location of this locus has been reported as both 8p11 and 8q11. [provided by RefSeq, Sep 2010] (NCBI Entrez Gene Database, 1052)

Link: http://www.ncbi.nlm.nih.gov/gene/1052
Set type: transcription factor
Association: target gene-transcription factor associations from low-throughput or high-throughput transcription factor functional studies
Measurement: association by data aggregation

Genes (232):
HOXB8, CAVIN2, SLC35H1, CCNL1, BUD31, MBNL2, ZFYVE9, WBP1, LHX6, DMD, TRPM3, S100A9, HNRNPH1, GPC4, PCBP1, DNASE2B, JUN, UNC13D, GPD1, FOSB, FEZF2, SEMA3A, STC2, TSHZ3, CER1,
BDNF, NEUROD1, FABP4, SGIP1, GRM7, HOXC4, GLA, PTGR3, LMO3, ANKRD22, MAP2K3, CCDC47, SLC7A11, GRK2, KRT25, CCND2, HNRNPH2, RBFOX1, PDAP1, KCNS3, SLC4A10, RNF103, RORA, ZNF423, HOXD12,
TRIB1, ZNF428, ECHDC2, DCTN2, RAB3IP, ZEB2, ATF3, UBALD2, ARRDC3, S100A3, CPS1, NNMT, BHLHE22, IKZF2, PTCH1, TLX2, CELF4, WNT6, SYT11, ZBTB12, PPP1R10, SLC44A1, ARID4B, RC3H2, AAR2,
DOK3, SPRR1B, ITPR3, FAM91A1, RARB, DDX42, PREPL, FOXO3, DTNA, RPH3A, SLC25A35, DLGAP4, HEPACAM, FLI1, TNS2, CHST15, PAK6, SERPINF1, TNNC2, TTC12, NR1H3, NEO1, PPM1A, CNTNAP2, MARCKS,
VAMP3, ARID1B, CNOT12, CLIP1, USP9X, HOXB9, EGFR, TAL2, INTS5, GJB1, CDK6, RIN1, ORMDL2, MITF, FOXP1, PLEKHA6, PIK3R1, GTF3C2, CREB5, NOTCH1, DDX52, ASB18, RPA3, IL23A, FOXA2,
NSMCE2, LRATD2, WARS1, MRPS18B, SARNP, RBM39, LINC00114, NEUROG1, HOXC13, COPS2, GGPS1, TAC1, CACNA2D3, CNOT1, COXFA4, WNT10B, MAPK9, THRA, KDM6A, PLA2G4A, SEMA6D, ABHD11, PTPRN, STC1, LINC00305,
ANKRD11, OTP, CDC42, G0S2, ATP13A4, SDK1, FAM24B, CHD2, FOXP2, DOCK3, GABRA3, CYP26A1, HDGF, UBE2E2, LIPG, FCMR, SBSN, ZBTB10, GALK2, TBX6, TFE3, VIPR2, C2CD2, GLRA2, ADK,
ME3, CDIN1, PI15, ITGA5, DPF3, ITGB3BP, IGFALS, C7orf33, SFXN2, PIPOX, PCSK2, S1PR5, ITGBL1, DEFB1, PRDM8, CITED2, ARL3, NSD1, NREP, ZNF687, SRSF8, TIMP3, FOS, CFB, FAM53C,
MAB21L2, STX19, SREBF2, EFEMP1, LCOR, SPIB, IL1RN, APEX2, MIDEAS, SRSF1, HOXA11, AMMECR1L, KLK9, ACE, DAB1, GAREM1, ARIH1, MBNL1, RASL10B, NEDD4, SMAD1, H2AZ1, SPATA8, RNF17, ZBTB18,
HSH2D, PTEN, DTD2, OSM, HOXA3, BTLA, CARMIL1
